Compound: Inz-1
Species: Homo sapiens
Database: Probes & Drugs

Targets (9):
- KDM4E (lysine demethylase 4E): biochemical pActivity 4.55
- HPGD (15-hydroxyprostaglandin dehydrogenase): biochemical pActivity 4.7
- HTT (huntingtin): biochemical pActivity 4.45
- LMNA (lamin A/C): biochemical pActivity 5.2
- CAWG_05553: cellular pActivity 5.06
- ALDH1A1 (aldehyde dehydrogenase 1 family member A1): biochemical pActivity 4.45
- MT-CYB (mitochondrially encoded cytochrome b): biochemical pActivity 4.34
- CNA1 (cornea plana 1 (autosomal dominant)): biochemical pActivity 5.9
- KMT2A (lysine methyltransferase 2A): biochemical pActivity 4.8
